microRNA set: Chromosome 25
Species: Gallus gallus
Database: miEAA, miRBase Chromosomes mature

microRNAs (12):
- gga-miR-190b-5p
- gga-miR-6662-3p
- gga-miR-6620-5p
- gga-miR-9-4-3p
- gga-miR-1752
- gga-miR-12251-3p
- gga-miR-9-5p
- gga-miR-1629
- gga-miR-12251-5p
- gga-miR-190b-3p
- gga-miR-6646-3p
- gga-miR-3536
